Organism: Canis lupus familiaris
Source: Gene Ontology annotations
Aspect: molecular function
Evidence codes: IEA electronic annotation

Genes annotated directly (1):
- AIPL1 (aryl hydrocarbon receptor interacting protein like 1): enables, IEA

GO term: farnesylated protein binding
Binding to a farnesylated protein.
Identifier: GO:0001918
Parent terms: is a protein binding
